Organism: Mus musculus
Source: Alliance of Genome Resources curated wild-type expression
Aspect: anatomical structure

Genes expressed here (232):
- Ablim3: (TS23, RNA in situ) PMID:21267068
- Ackr3 (atypical chemokine receptor 3): (TS22, RNA in situ) PMID:35364055
- Ackr4: (TS28, knock-in reporter)
- Ackr5: (TS22, RNA in situ) PMID:35364055
- Acvrl1: (TS28, knock-in reporter)
- Adamts19: (TS23, RNA in situ) PMID:21267068
- Adamts5: (TS28, immunohistochemistry) PMID:21749862; (TS28, knock-in reporter); 2 more
- Adamtsl2 (ADAMTS-like 2): (TS23, RNA in situ) PMID:21267068
- Adarb1: (TS23, RNA in situ) PMID:21267068
- Adcy4 (adenylate cyclase 4): (TS22, RNA in situ) PMID:35364055; (TS28, knock-in reporter)
- Adcy7: (TS28, knock-in reporter)
- Adgrb2: (TS28, knock-in reporter)
- Adgre5: (TS28, knock-in reporter)
- Adipor2 (adiponectin receptor 2): (TS28, knock-in reporter)
- Angptl1: (TS23, RNA in situ) PMID:21267068
- Angptl2: (TS23, RNA in situ) PMID:21267068
- Ano1: (TS23, RNA in situ) PMID:21267068
- Anxa5: (TS22, RNA in situ) PMID:35364055
- Aopep: (TS22, RNA in situ) PMID:35364055
- Aplp2: (TS22, RNA in situ) PMID:35364055
- Aqp1 (aquaporin 1): (TS23, RNA in situ) PMID:21267068
- Atp8a1: (TS28, knock-in reporter)
- Axl: (TS28, knock-in reporter)
- B4galt5: (TS23, RNA in situ) PMID:21267068
- Bgn: (TS22, RNA in situ) PMID:35364055
- Bmp3: (TS22, RNA in situ) PMID:35364055
- Btn1a1: (TS23, RNA in situ) PMID:21267068
- C1qtnf1 (C1q and tumor necrosis factor related protein 1): (TS23, RNA in situ) PMID:21267068
- Calm2: (TS22, RNA in situ) PMID:35364055
- Casp12: (TS28, knock-in reporter)
- Ccn1: (TS22, RNA in situ) PMID:35364055
- Ccn2: (TS28, RNA in situ) PMID:36347239
- Ccn5 (cellular communication network factor 5): (TS22, immunohistochemistry) PMID:18481203
- Cdh11: (TS22, RNA in situ) PMID:35364055
- Cdh5: (TS22, RNA in situ) PMID:35364055
- Cgnl1: (TS22, RNA in situ) PMID:35364055
- Chst3: (TS28, knock-in reporter)
- Clint1: (TS23, RNA in situ) PMID:21267068
- Cnmd: (TS27, RT-PCR) PMID:20551517
- Col11a1: (TS24, RNA in situ) PMID:8563024
- Col18a1: (TS22, RNA in situ) PMID:35364055
- Col2a1: (TS23, RNA in situ) PMID:21267068
- Col6a1: (TS21, RNA in situ) PMID:8853993; (TS22, immunohistochemistry) PMID:8806434; 1 more
- Col6a2: (TS22, immunohistochemistry) PMID:8806434
- Col6a3 (collagen, type VI, alpha 3): (TS22, immunohistochemistry) PMID:8806434
- Col8a1: (TS24, immunohistochemistry) PMID:1847345; (TS23, RNA in situ) PMID:21267068
- Col8a2: (TS24, immunohistochemistry) PMID:1847345
- Crip2: (TS28, immunohistochemistry) PMID:21601656
- Cthrc1: (TS23, RNA in situ) PMID:21267068
- Ctnna2: (TS23, RNA in situ) PMID:21267068
- Cxcl12: (TS28, immunohistochemistry) PMID:18648536
- Cxcr4: (TS22, RNA in situ) PMID:35364055
- Cyp26a1: (TS22, RNA in situ) PMID:11744378
- Dcn: (TS22, immunohistochemistry) PMID:24272803
- Dcps: (TS23, RNA in situ) PMID:21267068
- Dct: (TS23, RNA in situ) PMID:21267068
- Dkk2: (TS22, RNA in situ) PMID:35364055
- Dnm3os: (TS23, knock-in reporter) PMID:18985749
- Ece1: (TS22, RNA in situ) PMID:35364055
- Ecm2: (TS23, RNA in situ) PMID:21267068
- Edil3: (TS21, RNA in situ) PMID:14648841
- Efemp2: (TS28, knock-in reporter)
- Egfl7: (TS22, RNA in situ) PMID:35364055
- Ehd3: (TS22, RNA in situ) PMID:35364055
- Elk3: (TS22, RNA in situ) PMID:35364055
- Eln: (TS23, RNA in situ) PMID:21267068
- Emilin1: (TS24, RNA in situ) PMID:12475644
- Enc1: (TS22, RNA in situ) PMID:35364055
- Entpd1: (TS22, RNA in situ) PMID:35364055
- Ep300: (TS26, immunohistochemistry) PMID:19272189; (TS27, immunohistochemistry) PMID:19272189
- Epha7: (TS23, RNA in situ) PMID:21267068
- Erbb3: (TS26, RNA in situ) PMID:9342050; (TS23, RNA in situ) PMID:9342050
- Erbb4: (TS26, RNA in situ) PMID:9342050; (TS23, RNA in situ) PMID:9342050
- Esrra: (TS28, knock-in reporter)
- Ets1: (TS22, RNA in situ) PMID:35364055
- Ext1 (exostosin glycosyltransferase 1): (TS23, RNA in situ) PMID:21267068
- Extl3: (TS23, RNA in situ) PMID:21267068
- F2r: (TS22, RNA in situ) PMID:35364055
- Fam167a (family with sequence similarity 167, member A): (TS23, RNA in situ) PMID:21267068
- Fat4: (TS22, RNA in situ) PMID:32182215
- Fbln1: (TS23, RNA in situ) PMID:21267068; (TS22, immunohistochemistry) PMID:16691565
- Fbln2: (TS23, RNA in situ) PMID:21267068
- Fgfr2: (TS22, RNA in situ) PMID:16123981
- Fgfrl1: (TS23, RNA in situ) PMID:21267068
- Flrt2: (TS22, RNA in situ) PMID:35364055
- Flt1: (TS22, RNA in situ) PMID:35364055
- Fmod: (TS23, RNA in situ) PMID:21267068
- Foxc1: (TS24, RNA in situ) PMID:14648841
- Foxc2: (TS21, RNA in situ) PMID:14648841; (TS24, RNA in situ) PMID:14648841
- Foxp2: (TS23, RNA in situ) PMID:21267068
- Fxyd6: (TS23, RNA in situ) PMID:21267068
- Fzd1: (TS28, knock-in reporter)
- Fzd8: (TS28, knock-in reporter)
- Gabbr1: (TS28, knock-in reporter)
- Garem1: (TS23, RNA in situ) PMID:21267068
- Gata4: (TS23, RNA in situ) PMID:21267068
- Gata6: (TS22, RNA in situ) PMID:24939938; (TS23, RNA in situ) PMID:21267068
- Gata6os: (TS22, RNA in situ) PMID:24939938
- Gmds: (TS22, RNA in situ) PMID:35364055
- Gnb4: (TS23, RNA in situ) PMID:21267068
- Gpc1: (TS23, RNA in situ) PMID:21267068
- Gpr153: (TS23, RNA in situ) PMID:21267068
- Grhl1: (TS23, RNA in situ) PMID:21267068
- Gtf2ird1: (TS28, knock-in reporter) PMID:17239664; (TS23, knock-in reporter) PMID:17239664
- Hand1: (TS21, RNA in situ) PMID:7649392; (TS22, RNA in situ) PMID:7649392
- Has2: (TS24, RNA in situ) PMID:16458617; (TS22, RNA in situ) PMID:16458617
- Hdac7: (TS22, RNA in situ) PMID:35364055
- Hip1: (TS22, RNA in situ) PMID:35364055
- Hmgb2: (TS23, RNA in situ) PMID:21267068
- Hmgcs2 (3-hydroxy-3-methylglutaryl-Coenzyme A synthase 2): (TS23, RNA in situ) PMID:21267068
- Htra1: (TS22, RNA in situ) PMID:14973287
- Id1: (TS21, RNA in situ) PMID:1361374; (TS24, RNA in situ) PMID:1361374; 1 more
- Id2: (TS22, RNA in situ) PMID:35364055; (TS24, RNA in situ) PMID:8922523
- Id3: (TS24, RNA in situ) PMID:8922523
- Ifi27: (TS22, RNA in situ) PMID:35364055
- Igf2r: (TS22, RNA in situ) PMID:35364055
- Itga2 (integrin alpha 2): (TS21, immunohistochemistry) PMID:7521231
- Itga5: (TS22, RNA in situ) PMID:35364055
- Itgb4: (TS22, RNA in situ) PMID:35364055
- Itgb8: (TS23, RNA in situ) PMID:21267068
- Itih5: (TS23, RNA in situ) PMID:21267068
- Jam2: (TS22, RNA in situ) PMID:35364055
- Kank1: (TS23, RNA in situ) PMID:21267068
- Kcnj15: (TS25, RNA in situ) PMID:10906485; (TS22, RNA in situ) PMID:10906485
- Kdr: (TS22, RNA in situ) PMID:35364055
- Kitl: (TS22, RNA in situ) PMID:35364055
- Klf13 (Kruppel-like transcription factor 13): (TS28, immunohistochemistry) PMID:17053787
- Klf2: (TS23, RNA in situ) PMID:21267068
- Lclat1: (TS22, RNA in situ) PMID:20503378
- Lgals1: (TS22, RNA in situ) PMID:35364055
- Lgr5: (TS21, RNA in situ) PMID:29859889
- Lmbr1l: (TS28, knock-in reporter)
- Ltbp1: (TS22, knock-in reporter) PMID:21181942; (TS26, knock-in reporter) PMID:21181942
- Ltbp2: (TS23, RNA in situ) PMID:21267068
- Ltbp3: (TS23, RNA in situ) PMID:21267068
- Mapkapk2: (TS28, knock-in reporter)
- Matn4: (TS27, immunohistochemistry) PMID:11279097
- Matr3: (TS27, immunohistochemistry) PMID:25574029
- Mdk: (TS22, immunohistochemistry) PMID:7867507
- Mecom: (TS22, RNA in situ) PMID:35364055
- Med14: (TS23, RNA in situ) PMID:21267068
- Mir125b-1: (TS28, RNA in situ) PMID:21643937
- Mir125b-2: (TS28, RNA in situ) PMID:21643937
- Mir199a-1: (TS28, RNA in situ) PMID:21643937
- Mir199a-2: (TS28, RNA in situ) PMID:21643937
- Msn: (TS22, RNA in situ) PMID:35364055
- Msrb3: (TS23, RNA in situ) PMID:21267068
- Msx1: (TS24, RNA in situ) PMID:14648841; (TS21, RNA in situ) PMID:14648841; 2 more
- Msx2: (TS21, RNA in situ) PMID:14648841
- Mtmr2: (TS28, knock-in reporter)
- Nfil3 (nuclear factor, interleukin 3, regulated): (TS22, RNA in situ) PMID:35364055
- Nhlrc2: (TS23, RNA in situ) PMID:21267068
- Nid1: (TS22, RNA in situ) PMID:35364055
- Nos3: (TS22, RNA in situ) PMID:35364055
- Notum: (TS23, RNA in situ) PMID:21267068
- Ntn4: (TS23, RNA in situ) PMID:21267068
- Nucb2 (nucleobindin 2): (TS22, RNA in situ) PMID:35364055
- Ofcc1: (TS22, RNA in situ) PMID:19766735
- Palmd: (TS22, RNA in situ) PMID:35364055
- Papss2: (TS23, RNA in situ) PMID:21267068
- Parm1 (prostate androgen-regulated mucin-like protein 1): (TS23, RNA in situ) PMID:21267068
- Pdgfra: (TS22, RNA in situ) PMID:7502236; (TS23, RNA in situ) PMID:1322269
- Platr4: (TS28, RNA in situ) PMID:36347239
- Plpp1: (TS22, RNA in situ) PMID:35364055
- Postn: (TS26, immunohistochemistry) PMID:20551517; (TS28, immunohistochemistry) PMID:20551517; 3 more
- Ppm1f: (TS28, knock-in reporter)
- Ppm1g: (TS28, knock-in reporter)
- Prickle1: (TS23, RNA in situ) PMID:21267068
- Prkch: (TS22, RNA in situ) PMID:35364055
- Prrx1: (TS22, RNA in situ) PMID:7577675; (TS25, RNA in situ) PMID:7577675; 1 more
- Prrx2: (TS22, RNA in situ) PMID:7577675; (TS25, RNA in situ) PMID:7577675
- Ptger4: (TS23, RNA in situ) PMID:21267068
- Ptprb: (TS23, RNA in situ) PMID:21267068; (TS23, knock-in reporter) PMID:17360632; 2 more
- Ramp2 (receptor (calcitonin) activity modifying protein 2): (TS22, RNA in situ) PMID:35364055
- Rarb: (TS22, RNA in situ) PMID:35364055
- Rarg: (TS23, RNA in situ) PMID:1353971
- Rassf2: (TS23, RNA in situ) PMID:21267068
- Reep3: (TS23, RNA in situ) PMID:21267068
- Runx1: (TS24, knock-in reporter) PMID:11731260
- S100a10: (TS22, RNA in situ) PMID:35364055
- S100a16: (TS22, RNA in situ) PMID:35364055
- Sall3: (TS23, RNA in situ) PMID:21267068
- Scn1b: (TS22, RNA in situ) PMID:35364055
- Scx: (TS23, RNA in situ) PMID:21267068
- Sema6c: (TS28, knock-in reporter)
- She: (TS22, RNA in situ) PMID:35364055
- Skil: (TS27, RNA in situ) PMID:8834472
- Slc27a1: (TS23, RNA in situ) PMID:21267068
- Slc2a1 (solute carrier family 2 (facilitated glucose transporter), member 1): (TS23, RNA in situ) PMID:21267068
- Slc9a6: (TS28, knock-in reporter)
- Smad1: (TS23, immunohistochemistry) PMID:21246655; (TS24, immunohistochemistry) PMID:15376321; 1 more
- Smad2: (TS24, immunohistochemistry) PMID:15376321
- Smad5: (TS23, immunohistochemistry) PMID:21246655; (TS22, immunohistochemistry) PMID:21246655; 1 more
- Smad9: (TS22, immunohistochemistry) PMID:21246655; (TS23, immunohistochemistry) PMID:21246655; 1 more
- Sox17: (TS28, immunohistochemistry) PMID:24418654; (TS26, immunohistochemistry) PMID:24418654
- Sox4: (TS23, RNA in situ) PMID:21267068
- Sox9: (TS28, RT-PCR) PMID:22046352; (TS26, RT-PCR) PMID:22046352; 2 more
- Spp1: (TS28, RT-PCR) PMID:22046352; (TS21, RT-PCR) PMID:22046352; 2 more
- St6gal1 (beta galactoside alpha 2,6 sialyltransferase 1): (TS22, RNA in situ) PMID:35364055
- Synpo: (TS23, RNA in situ) PMID:21267068
- Tagln2: (TS26, RNA in situ) PMID:12049783; (TS22, RNA in situ) PMID:35364055
- Tbx20: (TS23, RNA in situ) PMID:21267068
- Tbx3: (TS22, immunohistochemistry) PMID:24623077
- Tbx5: (TS21, RNA in situ) PMID:10373308
- Tcam1: (TS23, RNA in situ) PMID:21267068
- Tcf21: (TS22, RNA in situ) PMID:9733105
- Tek: (TS22, RNA in situ) PMID:35364055
- Tgfb1: (TS23, RNA in situ) PMID:12815630; (TS22, RNA in situ) PMID:12815630; 1 more
- Tgfb2: (TS23, RNA in situ) PMID:12815630; (TS22, RNA in situ) PMID:1707784; 2 more
- Tgfb3: (TS22, RNA in situ) PMID:12815630
- Tgfbi: (TS27, RNA in situ) PMID:15907457; (TS24, RNA in situ) PMID:12963107; 6 more
- Tgfbr1: (TS28, knock-in reporter)
- Thbd: (TS28, immunohistochemistry) PMID:28306049; (TS26, immunohistochemistry) PMID:28306049; 3 more
- Tie1: (TS22, RNA in situ) PMID:35364055
- Tle2: (TS23, RNA in situ) PMID:21267068
- Tmbim1 (transmembrane BAX inhibitor motif containing 1): (TS23, RNA in situ) PMID:21267068
- Tmod3: (TS22, RNA in situ) PMID:35364055
- Tmtc2: (TS23, RNA in situ) PMID:21267068
- Tnc (tenascin C): (TS27, immunohistochemistry) PMID:15162503
- Tnfaip1: (TS23, RNA in situ) PMID:21267068
- Tnni3 (troponin I, cardiac 3): (TS26, immunohistochemistry) PMID:24623077; (TS23, immunohistochemistry) PMID:24623077; 1 more
- Tnr: (TS27, immunohistochemistry) PMID:1696875
- Trib1 (tribbles pseudokinase 1): (TS23, RNA in situ) PMID:21267068
- Tubg1 (tubulin, gamma 1): (TS25, immunohistochemistry) PMID:19251731; (TS23, immunohistochemistry) PMID:19251731
- Tubg2: (TS23, immunohistochemistry) PMID:19251731; (TS25, immunohistochemistry) PMID:19251731
- Twist1: (TS23, RNA in situ) PMID:21267068
- Vcan: (TS21, immunohistochemistry) PMID:9734475; (TS22, immunohistochemistry) PMID:24623077; 1 more
- Vsnl1: (TS22, immunohistochemistry) PMID:22138150
- Wnt4: (TS22, RNA in situ) PMID:35364055
- Wwp2: (TS23, RNA in situ) PMID:21267068
- Zeb2: (TS22, RNA in situ) PMID:35364055
- Zwint: (TS23, RNA in situ) PMID:21267068

Further genes annotated to more specific terms (161):
Ace, Acta2, Adam15, Adamts10, Adamts6, Afap1l1, Aldh1a1, Angptl4, Art4, Axin2, Bambi, Bfar, Bmp2, Bmp4, Ca2, Ca3, Casp3, Cavin3, Cd34, Cd9, Cdc42ep4, Cldn5, Clic1, Clu, Col12a1,
Col14a1, Col1a1, Col1a2, Col3a1, Col4a1, Col4a3, Col5a1, Col5a2, Copg1, Crabp1, Crabp2, Crebbp, Csrp2, Cyp26b1, Cyp3a11, Dact1, Dchs1, Dhh, Dkk3, Dusp1, Ecscr, Emp1, Eng, Evc, Evc2,
Fam89b, Fbln5, Fcgrt, Flna, Foxa1, Frzb, Fxyd5, Fzd10, Fzd2, Gadd45a, Gli3, Glis1, Grina, Grk2, H19, Hacd4, Hapln1, Hmgcr, Hmgn2, Hspg2, Ifitm2, Iigp1, Il11ra1, Itga6, Itgb1,
Itgb2, Kcnc3, Kcne1, Lamp2, Laptm4a, Lef1, Leprot, Limch1, Lmo2, Lrig1, Lrp5, Lrrcc1, Lum, Mef2c, Mfap4, Mgp, Mki67, Mmp13, Mmp14, Mmp2, Mmp9, Mxra8, Myl2, Myl7, Ncald,
Nfatc1, Nfatc4, Nfib, Ngef, Nherf2, Notch1, Notch2, Npas3, Nras, Ntrk3, Nucb1, Ostf1, Pa2g4, Pbx1, Pde7b, Pdlim7, Pecam1, Pitpnb, Pitx2, Pkd1, Pkn3, Plpp3, Prox1, Rab39b, Rhoa,
Rhoj, Robo4, Ror1, Ror2, Sema3c, Serpinb9b, Serpinf1, Sgk3, Shroom1, Slc22a6, Smad3, Smim48, Smo, Snai1, Snai2, Tacc1, Thbs1, Thbs2, Thsd4, Tmsb10, Tnmd, Tns1, Trib3, Tril, Tshz2,
Tubb3, Ugdh, Vcam1, Vim, Vwf, Wnt3a, Wnt7b, Wnt9b, Wwtr1, Zfp260, Zyx

Structure: heart valve
Identifier: EMAPA:17869
Parent terms: part of heart
Child terms with annotated genes: atrioventricular valve (196); semilunar valve (173); cardiac valve leaflet (36); heart anulus fibrosus (6)
